# M2 macrophage, Bone marrow

Organism: Homo sapiens
Source: CellMarker 2.0
Tissue: Bone marrow
Condition: normal

Marker genes (6):
- RETNLB (resistin like beta): reported as FIZZ1; experiment (PMID 29022575)
- CD163 (CD163 molecule): experiment (PMID 29022575)
- CCL2 (C-C motif chemokine ligand 2): experiment (PMID 29022575)
- ABL2 (ABL proto-oncogene 2, non-receptor tyrosine kinase): reported as ARG; experiment (PMID 29022575)
- MRC1 (mannose receptor C-type 1): reported as CD206; experiment (PMID 29022575, 30683851)
- IL10 (interleukin 10): reported as IL-10; experiment (PMID 29022575)

Cell Ontology: CL:0000890
Papers: Gefitinib inhibits M2-like polarization of tumor-associated macrophages in Lewis lung cancer by targeting the STAT6 signaling pathway. Acta pharmacologica Sinica 2017 (PMID 29022575) | Exosomes from differentially activated macrophages influence dormancy or resurgence of breast cancer cells within bone marrow stroma. Cell death & disease 2019 (PMID 30683851)
